# CAMK2D

Organism: Homo sapiens
Source: Enrichr library BioPlex 2017
Set type: proteins that physically interact with the named protein or belong to its complex
Resource: http://bioplex.hms.harvard.edu/

Genes (42):
- ALAS1 (5'-aminolevulinate synthase 1)
- BAP1 (BRCA1 associated deubiquitinase 1)
- BOD1L1 (biorientation of chromosomes in cell division 1 like 1)
- C6orf141 (chromosome 6 open reading frame 141)
- CAMK2A (calcium/calmodulin dependent protein kinase II alpha)
- CAMK2B (calcium/calmodulin dependent protein kinase II beta)
- CAMK2G (calcium/calmodulin dependent protein kinase II gamma)
- CFAP410 (cilia and flagella associated protein 410)
- CXXC1 (CXXC finger protein 1)
- DIDO1 (death inducer-obliterator 1)
- DNAH14 (dynein axonemal heavy chain 14)
- DPH1 (diphthamide biosynthesis 1)
- DTL (denticleless E3 ubiquitin protein ligase adapter)
- ECHS1 (enoyl-CoA hydratase, short chain 1)
- ELP3 (elongator acetyltransferase complex subunit 3)
- HCFC1 (host cell factor C1)
- KANSL3 (KAT8 regulatory NSL complex subunit 3)
- LIN54 (lin-54 DREAM MuvB core complex component)
- MAGEB4 (MAGE family member B4)
- MAP7 (microtubule associated protein 7)
- MOK (MOK protein kinase)
- MRM2 (mitochondrial rRNA methyltransferase 2)
- MTG1 (mitochondrial ribosome associated GTPase 1)
- NEDD1 (NEDD1 gamma-tubulin ring complex targeting factor)
- NEK1 (NIMA related kinase 1)
- OGT (O-linked N-acetylglucosamine (GlcNAc) transferase)
- PIP5K1A (phosphatidylinositol-4-phosphate 5-kinase type 1 alpha)
- PUSL1 (pseudouridine synthase like 1)
- RBM42 (RNA binding motif protein 42)
- RBPJ (recombination signal binding protein for immunoglobulin kappa J region)
- SENP5 (SUMO specific peptidase 5)
- SETD1A (SET domain containing 1A, histone lysine methyltransferase)
- THUMPD3 (THUMP domain 3 tRNA guanosine methyltransferase)
- TIRAP (TIR domain containing adaptor protein)
- TPRN (taperin)
- TRMT61A (tRNA methyltransferase 61A)
- TSR3 (TSR3 ribosome maturation factor)
- UNG (uracil DNA glycosylase)
- WDR76 (WD repeat domain 76)
- ZBTB2 (zinc finger and BTB domain containing 2)
- ZNF843 (zinc finger protein 843)
- ZRANB3 (zinc finger RANBP2-type containing 3)
